Organism: Homo sapiens
Source: Enrichr library Orphanet Augmented 2021
Set type: genes associated with a disease
Resource: http://www.orphadata.org/

Genes (102):
NCLN, SLC16A3, YKT6, ZNF628, SLC35B2, PUSL1, HOMER3, SLC39A13, CRLF1, FOSL1, IER5L, B3GNT9, MOGS, FSTL3, ARFGAP1, RIN1, PHLDA2, COLGALT1, FBXL6, UBALD1, UBTD1, ATAD3A, G6PD, ZNF408, GMEB2,
DKK1, CHPF2, SNAPC2, SLC2A4RG, KLHL17, ZNF668, SHC1, RPUSD1, BMP1, SIRT6, SNAI1, MYDGF, HSF1, IL11, RARG, RNF25, SLC3A2, SLC10A3, LMF2, TNFSF9, AKT1S1, LRFN4, ATG101, PLOD3, SCYL1,
TPD52L2, IRAK1, SPHK1, TNFRSF12A, AVPI1, C8orf58, POFUT2, KCTD11, UBE2Z, ERF, ARHGDIA, NACC1, TRMT61A, SLC52A2, RCE1, NIBAN2, RELA, RPS6KA4, IER3, TMEM214, FGFRL1, TSPAN4, BCL9L, CLCF1, VASN,
BAG3, HGS, NTMT1, MAFK, ZFPL1, SLC4A2, DVL1, TEKTIP1, CTU2, CCDC86, RAB35, SLC75A1, SLC39A7, PIEZO1, ADRM1, CDC42EP2, IPO4, SH3GL1, NAB2, TPRA1, SLX9, SDF4, S100A3, PDLIM7, PLEKHN1,
LIF, IGFBP6

Set: Crisponi syndrome ORPHA:1545
